# SODIUM SALICYLATE

Organism: Homo sapiens
Source: DGIdb

Targets (4):
- CSF2 (colony stimulating factor 2): NCI
- CDKN1A (cyclin dependent kinase inhibitor 1A): NCI
- HSPA4 (heat shock protein family A (Hsp70) member 4): NCI
- NGB (neuroglobin): NCI
